GO term: positive regulation of convergent extension involved in gastrulation
Species: Mus musculus
Database: Gene Ontology annotations
Description: Any process that activates or increases the frequency, rate or extent of convergent extension involved in gastrulation.
Identifier: GO:1904105
Synonyms: up regulation of convergent extension involved in gastrulation; up-regulation of convergent extension involved in gastrulation; upregulation of convergent extension involved in gastrulation
Parent terms: is a regulation of convergent extension involved in gastrulation; is a positive regulation of morphogenesis of an epithelium
Regulates: positively regulates convergent extension involved in gastrulation
Aspect: biological process
Evidence codes: ISS sequence or structural similarity

Genes annotated directly (2):
- Lbx2 (ladybird homeobox 2): involved in, ISS
- Wnt5b (WNT family member 5B): involved in, ISS
